Transcription factor: ZNF708 (zinc finger protein 708)
Species: Homo sapiens
Database: ChEA3 tissue library, ovary
Content: genes co-expressed with the factor in samples of this tissue

Co-expressed genes (300):
ZNF253, ZNF626, ZNF254, ZNF737, ZNF430, CLN5, SLC37A3, ZNF100, ZSCAN30, ZNF681, MRPL42, ZNF493, GTPBP10, ZNF506, ZNF43, ZNF148, KLHL24, ZNF268, SCAF11, SLC30A7, USP15, DUSP19, NEK11, PCMTD1, ZNF91,
GPR137C, TMEM168, RP11-747H7.1, CEPT1, SKIL, RP11-1110J8.1, TMCC1P1, XIAP, SUGT1, ZNF440, ZNF252P, MAGT1, KRIT1, NAPB, SFT2D2, RO60, MTCO1P46, TMEM106B, ZBTB41, YIPF4, PHIP, HBP1, ZNF292, ZNF66, CCDC66,
KANSL1L, PHC3, ZKSCAN3, RSBN1, ZNF322, TIA1, ZNF107, FNIP1, ZNF451, ZNF800, ZMYM6, RP11-511I11.2, RP11-473P24.2, CREBRF, ZNF623, AHR, TRIM38, RICTOR, PPP1R9A, BLOC1S6, EPC1, SENP7, SCAI, ZNF431, ZBTB44,
ZNF680, ZNF117, AGO3, ZNF208, STK33, CARF, ZNF99, PCDHA4, STAG2, PATJ, RPS2P45, ZNF93, ZMYM2, DPY19L4, MDM4, HMGN2P28, PLCG2, TMEM67, AQP4, DIPK2A, CTC-344H19.6, OR2A3P, ADAM3B, RIF1, DCUN1D1,
OPHN1, TOGARAM1, L2HGDH, KLHL34, REST, RP11-540B6.2, PCNP, ZNF627, ZNF844, ASS1P10, ZNF701, HSPD1P5, GLULP5, ZNF382, TMCO2, LIN7C, NDST3, AC003080.4, VDAC1P4, ZNF426, ZNF700, EXOC4, BRWD1, OR13A1, CD46P1,
ZNF678, OR11I1P, WIZP1, NUCLEOLINP2, XXBAC-B33L19.15, CCNJP1, PSMC1P7, CREB1, RP11-602M11.4, RP11-93H10.1, SHMT1P1, PRAMEF32P, ADAMTSL3, RP11-705C15.2, TOR1AIP2, RP11-48L13.1, ZNF138, CEACAMP4, RP11-344P13.3, GDAP2, RP11-335E14.1, RPAP2, GLRX5, VPS35P1, SIGLEC6,
RP11-32B5.2, NRSN1, AKAP9, BPIFB9P, MS4A15, ZNF518A, ATM, MICD, ARPC5, PLXDC2, TGIF1P1, ZNF808, ZNF16, KCTD12, ZNF738, CFAP69, SPAST, SPTLC3, RP4-734P14.4, FGD4, CFAP161, N4BP2L1, RP11-162A12.3, RP11-700P18.2, UBR2,
SLC5A11, THADA, AC005086.1, QTMAN, FUT5, PIAS2, CDNF, RPS12P27, ALG10B, ZNF321P, NDUFB1, TMEM50B, ASB3, ZNF417, PPIL6, FRK, NAALADL2, ZNF429, NOPCHAP1, RP11-207F8.1, AC004076.7, CAPZA2, PPIP5K2, SMAD2, REXO1L3P,
ACTG1P17, KLF12, CTD-2245F17.3, ZNF33A, ZNF350, ABRAXAS1, HTR1DP1, PRSS37, DENND1B, PPEF2, RP3-355L5.3, ELF2, RPL7P40, PTPN4, SH3YL1, MIER1, ZNF441, ZBTB8A, VPS50, RP11-286H14.4, FAM228B, PCMTD2, ZNF397, MAGEB6, ST3GAL6,
TCP11L2, AFTPH, FAM204A, RP11-615I2.3, BMPR1A, ST8SIA4, ODF2L, SNX13, SPDYE12, MFN1, ZNF69, RPL14P5, ZNF14, CFAP221, ZNF559, LYRM7, PPP4R3B, AP000769.1, KCND2, ANKRD45, MKLN1, RGS9, MORC4, FAM217A, S100PBP,
ZNF250, UBTFL8, RBMXL2, CTC-448F2.6, KMT2C, CFAP92, SACK1A, FAM9B, ZNF644, ZNF709, ZNF280D, THUMPD1, RSU1P2, ADD3, GOLGA8Q, TMEM45A, FRMD4B, PLA2R1, CYB5R4, COP1, ZNF610, PDZD9, INO80D, ZDHHC21, RPS2P4,
TRBV7-7, TBL1XR1, OMA1, ZNF354B, ATF7IP, PBRM1, ENPP4, DMAC2L, VCPIP1, C17orf78, RNPC3, KIAA1328, ZNF121, MORC3, SLC35A3, GAPDHP52, TCF12, ZDHHC4P1, MTERF1, CTD-2331H12.5, HCG27, AC003989.4, VSTM4, CCDC144A, ZNF140
